Organism: Mus musculus
Source: Alliance of Genome Resources curated wild-type expression
Aspect: anatomical structure

Genes expressed here (50):
- Aldh1a1 (aldehyde dehydrogenase family 1, subfamily A1): (TS26, RNA in situ) PMID:16615129; (TS22, RNA in situ) PMID:16615129; 1 more
- Aldh1a3 (aldehyde dehydrogenase family 1, subfamily A3): (TS23, RNA in situ) PMID:34003106
- Atoh1 (atonal bHLH transcription factor 1): (TS25, knock-in reporter) PMID:31932950
- Cdkn1c (cyclin dependent kinase inhibitor 1C): (TS21, immunohistochemistry) PMID:11677056
- Chd7 (chromodomain helicase DNA binding protein 7): (TS20, knock-in reporter) PMID:22705977; (TS19, knock-in reporter) PMID:22705977
- Col14a1 (collagen, type XIV, alpha 1): (TS23, RNA in situ) PMID:34003106
- Col1a1 (collagen, type I, alpha 1): (TS23, RNA in situ) PMID:34003106
- Col2a1 (collagen, type II, alpha 1): (TS23, RNA in situ) PMID:34003106
- Col9a1 (collagen, type IX, alpha 1): (TS23, RNA in situ) PMID:34003106
- Col9a3 (collagen, type IX, alpha 3): (TS23, RNA in situ) PMID:34003106
- Cradd (CASP2 and RIPK1 domain containing adaptor with death domain): (TS20, knock-in reporter) PMID:15865046
- Crtac1 (cartilage acidic protein 1): (TS23, RNA in situ) PMID:34003106
- Dll1 (delta like canonical Notch ligand 1): (TS22, knock-in reporter) PMID:10473135; (TS20, knock-in reporter) PMID:10473135
- Dlx3 (distal-less homeobox 3): (TS21, RNA in situ) PMID:7893603
- Dlx5 (distal-less homeobox 5): (TS20, knock-in reporter) PMID:12142028
- Eya1 (EYA transcriptional coactivator and phosphatase 1): (TS21, knock-in reporter) PMID:18678597
- Fgf9 (fibroblast growth factor 9): (TS22, RNA in situ) PMID:10474167
- Fut4 (fucosyltransferase 4): (TS22, immunohistochemistry) PMID:8593669
- Gata2 (GATA binding protein 2): (TS23, RNA in situ) PMID:34003106; (TS22, RNA in situ) PMID:15499560
- Gbx2 (gastrulation brain homeobox 2): (TS21, RNA in situ) PMID:8601031
- Gfi1 (growth factor independent 1 transcription repressor): (TS22, immunohistochemistry) PMID:26826497
- Igfbp2 (insulin-like growth factor binding protein 2): (TS23, RNA in situ) PMID:34003106
- Igfbp4 (insulin-like growth factor binding protein 4): (TS23, RNA in situ) PMID:34003106
- Jag1 (jagged 1): (TS20, RNA in situ) PMID:10473135
- Mest (mesoderm specific transcript): (TS23, RNA in situ) PMID:34003106
- Myo6 (myosin VI): (TS22, immunohistochemistry) PMID:26826497
- Myo7a (myosin VIIA): (TS24, immunohistochemistry) PMID:30410537; (TS23, immunohistochemistry) PMID:30410537
- Notch1 (notch 1): (TS21, immunohistochemistry) PMID:17685488
- Ntf3 (neurotrophin 3): (TS22, immunohistochemistry) PMID:18438927
- Ntn1 (netrin 1): (TS23, RNA in situ) PMID:34003106
- Pax2 (paired box 2): (TS24, immunohistochemistry) PMID:30410537; (TS23, immunohistochemistry) PMID:30410537
- Pcdh15 (protocadherin 15): (TS22, RNA in situ) PMID:11429292
- Prox1 (prospero homeobox 1): (TS23, immunohistochemistry) PMID:30410537; (TS24, immunohistochemistry) PMID:30410537
- Rspo3 (R-spondin 3): (TS25, RNA in situ) PMID:34003106
- Sema3d (sema domain, immunoglobulin domain (Ig), short basic domain, secreted, (semaphorin) 3D): (TS23, RNA in situ) PMID:34003106
- Sfrp5 (secreted frizzled-related sequence protein 5): (TS23, RNA in situ) PMID:34003106
- Smoc2 (SPARC related modular calcium binding 2): (TS23, RNA in situ) PMID:34003106
- Sox10 (SRY (sex determining region Y)-box 10): (TS19, knock-in reporter) PMID:23684581; (TS24, RNA in situ) PMID:11113541
- Sox2 (SRY (sex determining region Y)-box 2): (TS21, immunohistochemistry) PMID:18678597; (TS22, immunohistochemistry) PMID:26826497; 1 more
- Spint2 (serine protease inhibitor, Kunitz type 2): (TS23, RNA in situ) PMID:34003106
- Spp1 (secreted phosphoprotein 1): (TS23, RNA in situ) PMID:34003106
- Spry1 (sprouty RTK signaling antagonist 1): (TS22, RNA in situ) PMID:11731251
- Spry2 (sprouty RTK signaling antagonist 2): (TS22, RNA in situ) PMID:11731251
- Tbx1 (T-box 1): (TS20, RNA in situ) PMID:8853987
- Tbx3 (T-box 3): (TS20, RNA in situ) PMID:8853987
- Tff3 (trefoil factor 3, intestinal): (TS25, immunohistochemistry) PMID:28485250
- Tjp2 (tight junction protein 2): (TS24, immunohistochemistry) PMID:20602916
- Uchl1 (ubiquitin carboxy-terminal hydrolase L1): (TS22, immunohistochemistry) PMID:14562616
- Usp8 (ubiquitin specific peptidase 8): (TS20, immunohistochemistry) PMID:20633544
- Wnt3 (WNT family member 3): (TS23, RNA in situ) PMID:34003106

Further genes annotated to more specific terms (10):
- Bcl2l1 (BCL2-like 1)
- Cyp26a1 (cytochrome P450, family 26, subfamily a, polypeptide 1)
- Ephb2 (Eph receptor B2)
- Hey1 (hairy/enhancer-of-split related with YRPW motif 1)
- Heyl (hairy/enhancer-of-split related with YRPW motif-like)
- Hmx2 (H6 homeobox 2)
- Hmx3 (H6 homeobox 3)
- Lhx3 (LIM homeobox protein 3)
- Mir183 (microRNA 183)
- Zbtb11 (zinc finger and BTB domain containing 11)

Structure: semicircular canal epithelium
Identifier: EMAPA:32828
Parent terms: is a inner ear epithelium; part of semicircular canal
Child terms with annotated genes: posterior semicircular canal epithelium (9); superior semicircular canal epithelium (9); lateral semicircular canal epithelium (10)
